terminal region determination
Drosophila melanogaster, Gene Ontology annotations

Specification of the terminal regions (the two non-segmented ends) of the embryo by the gap genes; exemplified in insects by the actions of huckebein and tailless gene products.

Identifier: GO:0007362
Parent terms: is a embryonic pattern specification; part of zygotic determination of anterior/posterior axis, embryo
Aspect: biological process
Evidence codes: IDA direct assay; IEP expression pattern; IGI genetic interaction; IMP mutant phenotype; TAS traceable author statement

Genes annotated directly (17):
- bowl (brother of odd with entrails limited): involved in, IMP PMID:8670819
- cic (capicua): involved in, IMP PMID:10652276; IMP PMID:28278156
- clos (closca): involved in, IMP PMID:20457146
- cnk (connector enhancer of ksr): involved in, IMP PMID:9927462
- csw (corkscrew): involved in, IMP PMID:1638629; IMP PMID:9882506
- Dsor1 (Downstream of raf1): involved in, IMP PMID:10652276; IMP PMID:28166211
- fs(1)h (female sterile (1) homeotic): involved in, IMP PMID:18264999
- fs(1)M3 (female sterile (1) M3): involved in, IMP PMID:11959840; IMP PMID:12814553; IMP PMID:2123163; IMP PMID:9510028
- fs(1)N (female sterile (1) Nasrat): involved in, IMP PMID:11959840; IMP PMID:12814553; IMP PMID:2123163; IMP PMID:9510028
- Raf (Raf oncogene): involved in, IMP PMID:10652276; IMP PMID:20008569; IMP PMID:2516795; IMP PMID:8626025; 1 more
- Ras85D (Ras oncogene at 85D): involved in, IGI with tor PMID:2554148
- rl (rolled): involved in, IEP PMID:9882506
- Shc (SHC-adaptor protein): involved in, IMP PMID:10882065
- tll (tailless): involved in, TAS PMID:10494038; TAS PMID:11691830
- tor (torso): involved in, IMP PMID:10652276; IMP PMID:1333890; IMP PMID:2385293; IMP PMID:2560750; 5 more
- trk (trunk): involved in, IDA PMID:11290307; IMP PMID:2560750; IMP PMID:7590233; IMP PMID:8681811; 1 more
- tsl (torso-like): involved in, IMP PMID:12814553; IMP PMID:2385293; IMP PMID:8276237; IMP PMID:9510028
